# negative regulation of fatty acid oxidation (GO:0046322)

Organism: Mus musculus
Source: miEAA, GO Annotations indirect mature

microRNAs (9):
- mmu-miR-124-5p
- mmu-miR-202-3p
- mmu-miR-343
- mmu-miR-202-5p
- mmu-miR-3473c
- mmu-miR-145a-5p
- mmu-miR-17-5p
- mmu-miR-712-5p
- mmu-miR-124-3p
